# OLAH

Organism: Homo sapiens
Source: miEAA, miRTarBase mature

microRNAs (39):
- hsa-miR-106a-5p
- hsa-miR-106b-5p
- hsa-miR-150-5p
- hsa-miR-17-5p
- hsa-miR-186-3p
- hsa-miR-2053
- hsa-miR-20a-5p
- hsa-miR-20b-5p
- hsa-miR-302a-3p
- hsa-miR-302b-3p
- hsa-miR-302c-3p
- hsa-miR-302d-3p
- hsa-miR-302e
- hsa-miR-331-3p
- hsa-miR-3679-3p
- hsa-miR-3682-5p
- hsa-miR-372-3p
- hsa-miR-373-3p
- hsa-miR-4699-3p
- hsa-miR-4729
- hsa-miR-498-5p
- hsa-miR-512-3p
- hsa-miR-519d-3p
- hsa-miR-520a-3p
- hsa-miR-520b-3p
- hsa-miR-520c-3p
- hsa-miR-520d-3p
- hsa-miR-520e-3p
- hsa-miR-520g-3p
- hsa-miR-520h
- hsa-miR-526b-3p
- hsa-miR-569
- hsa-miR-5696
- hsa-miR-6778-3p
- hsa-miR-6801-3p
- hsa-miR-6810-3p
- hsa-miR-6826-3p
- hsa-miR-6882-3p
- hsa-miR-93-5p
